Transcription factor: NR2E3 (nuclear receptor subfamily 2 group E member 3)
Species: Homo sapiens
Database: ChEA3 tissue library, liver
Content: genes co-expressed with the factor in samples of this tissue

Co-expressed genes (300):
NBPF5P RP11-123K3.4 FAM91A3P ENPP7P4 TSSK1B XX-FW81066F1.2 ADAM20P1 CLDN34 SIGLEC22P RP11-403I13.4 HSFY2 MUC22 MRPL35P3 RP11-369J21.13 HCG22 FAM25A RP11-84A14.6 PGBD4P3 BMS1P21 SPINK7 ST13P5 RP11-353N4.5 RP11-407P15.1 RP11-403I13.9 GLUD1P6
CLCP1 LMAN1L RP11-128B16.5 BP-2171C21.2 AC007228.8 RP11-343C2.7 CCDC179 CTD-2547E10.6 AC005779.2 GPR79P FAM238A SCGB1A1 BMS1P4 SMURF2P1 ST3GAL1P1 CTD-2666L21.1 AC007389.1 CLCA4 PCBP2P1 CALML3 HNRNPA1P62 CTD-2285G11.1 TEX12 PSMB3P2 RP11-382B18.5
RP11-25H11.1 RP11-508N22.9 AC018735.1 RP5-937E21.8 UBE2L2 PFN1P3 H3P4 RP11-157L3.6 RP13-210D15.4 CCPG1 RP11-15B24.3 PSPC1P1 RPL13P6 RP11-98L12.2 IDI2 TRIM26BP ZP3RP RP11-342A23.1 SCAMP1 YTHDF3 NUS1P2 RP11-343C2.9 RPS21P4 AP002884.2 RP11-1221G12.2
PCBP2 PPP1R2P2 FADS2B LRRC77P RP11-741G21.1 RP11-475I24.9 ZNF705EP RP11-505K9.4 RPL23AP51 API5P2 OR6M3P AL365273.1 FAM25BP PFN1P6 AC213203.1 RP4-614O4.11 PARGP1 GCSHP3 IMPA1P1 AC010642.2 OR5AK2 CEP164P1 RP11-23J9.6 DEFB109D RP11-69H7.2
ESRRAP2 RP11-73B2.6 FAM91A1 CTD-2313N18.7 RP11-236F9.2 KIAA0040 BMS1P7 IFITM4P HNRNPA1P7 MIPEPP3 OR5BK1P CFAP99 SLC6A21P RP11-697N18.3 RP11-100G15.12 ULK4P2 STRIP1 PTCHD3P1 PKD1L3 DEFB109B CA5B RP11-885B4.2 ANKRD7 C5orf67 RP11-553K23.2
FBP2 MED28P7 ANTXRLP1 ZNF705A MT1CP CH17-478G19.2 SPTLC1P1 RP11-727A23.1 AC092835.2 RNF2P1 ADRB3 RP11-212P7.1 ASB15 CTC-312O10.2 RP11-10G12.2 RP11-303G3.6 RP3-465N24.5 OFD1P6Y GOLGA8M AC243587.1 HMGN2P5 RP11-478C6.2 AC023908.1 RSU1P3 PFN1P4
HNRNPCP2 VPS11 HMGN2P38 RP11-346J10.2 HAPSTR1 RP1-37E16.12 RP11-795F19.5 SAA2-SAA4 C3orf80 AC010547.9 LINC00674 HMGN2P28 RPL23AP34 UBXN8 RP11-295H24.3 RP3-454G6.2 RBBP4P2 PDZK1P1 RP11-605P22.1 AC092798.2 FAM238B AC000095.12 AC018804.6 SEC22B CTD-2207L17.1
SLC30A5 RP11-262H14.11 ABHD16A ANKRD20A17P AF011889.5 RP11-702H23.2 AC073135.8 CICP6 RP11-206L10.8 CTC-490E21.12 AC025263.3 ADAD2 GLUD1P2 RPSAP41 RP11-403P17.5 POLDIP2 BMS1P3 RP11-274B21.13 RP11-307N16.6 TRGV1 RP11-77K12.5 AC144568.4 HMGB3P20 RP11-6B6.3 NUP210P3
OR2A1 RP11-23J9.7 BMS1P2 RP11-495P10.10 RP11-574E24.3 ADIPOQ RP11-322E11.6 PDXDC1 MT1DP AC093642.5 RP11-214K3.25 COX7BP2 VN1R34P SMIM2 OR5BT1P FXYD6-FXYD2 AC130709.1 GNRHR OR10J7P CRNN HMGN2P27 AC027682.1 CCL27 H3-7 AC004381.8
RP11-848G14.2 ATE1OSP RP11-58C22.1 PGA5 CSNK2A3 OR6U2P ZNF518A FGF10 RP11-1281K21.2 RP11-360D2.1 ENPP7P1 RP11-1036E20.7 ERICH6 ZFP92 FDPSP7 CHRNB2 ACSM5P1 DYNLRB2 R3HDM2 OR5AK1P RP11-453E17.3 RP11-104G3.2 DPPA2P3 LRTM3 C1QTNF9B
RP11-330M2.4 GLUD1P3 RP5-1065J22.4 RP11-55J15.2 RP11-27I1.4 RP11-74C1.2 RP11-456N14.6 PDE4DIPP4 CCDC150P1 EEF1DP2 PPP1R2B GJA9 CCDC196 WASHC2FP SVIL2P HCG27 SUGT1P1 OR7E47P RP11-611O2.3 TSSK2 RP11-643G16.4 LILRA3 ABCB1 PRR34 IGKJ2
RP11-266K4.1 AC010091.1 MT1X LDHAL6B OR2C3 ULK4P1 AC016582.2 RP11-723O4.3 RP11-141C7.5 RPL23AP52 RP11-248C1.3 LIAT1 OR6E1P RP5-1173I20.1 KRT78 RP11-672F9.1 NCOR1P1 RPL13AP7 LA16C-306E5.2 RIOX1 SLC25A24P1 HMGB1P35 PPP1R2 RAB40AL RP11-143H17.1
